Cerebral Palsy
Homo sapiens, Enrichr library DisGeNET

Set type: genes associated with a disease
Resource: https://www.disgenet.org

Genes (88):
- ABL1 (ABL proto-oncogene 1, non-receptor tyrosine kinase)
- ADD1 (adducin 1)
- ADD3 (adducin 3)
- ADM (adrenomedullin)
- ADRB2 (adrenoceptor beta 2)
- AIF1 (allograft inflammatory factor 1)
- AIP (AHR interacting HSP90 co-chaperone)
- AP4E1 (adaptor related protein complex 4 subunit epsilon 1)
- AP4M1 (adaptor related protein complex 4 subunit mu 1)
- AP4S1 (adaptor related protein complex 4 subunit sigma 1)
- APOE (apolipoprotein E)
- ATL1 (atlastin GTPase 1)
- ATP8A2 (ATPase phospholipid transporting 8A2)
- AUTS2 (activator of transcription and developmental regulator AUTS2)
- BCL2 (BCL2 apoptosis regulator)
- CA8 (carbonic anhydrase 8 (inactive))
- CACNA1D (calcium voltage-gated channel subunit alpha1 D)
- CCL18 (C-C motif chemokine ligand 18)
- CTNNB1 (catenin beta 1)
- CTSL (cathepsin L)
- CXCL8 (C-X-C motif chemokine ligand 8)
- CYP24A1 (cytochrome P450 family 24 subfamily A member 1)
- DCD (dermcidin)
- EIF3K (eukaryotic translation initiation factor 3 subunit K)
- ELK3 (ETS transcription factor ELK3)
- EPHB1 (EPH receptor B1)
- ESR1 (estrogen receptor 1)
- F2 (coagulation factor II, thrombin)
- F5 (coagulation factor V)
- GAD1 (glutamate decarboxylase 1)
- GAL (galanin and GMAP prepropeptide)
- GCH1 (GTP cyclohydrolase 1)
- GPR101 (G protein-coupled receptor 101)
- GPX4 (glutathione peroxidase 4)
- GRIN3A (glutamate ionotropic receptor NMDA type subunit 3A)
- GSR (glutathione-disulfide reductase)
- IDUA (alpha-L-iduronidase)
- IGF1 (insulin like growth factor 1)
- IGFBP3 (insulin like growth factor binding protein 3)
- IL10 (interleukin 10)
- IL18 (interleukin 18)
- IL1A (interleukin 1 alpha)
- IL1B (interleukin 1 beta)
- IL6 (interleukin 6)
- KANK1 (KN motif and ankyrin repeat domains 1)
- KDM5C (lysine demethylase 5C)
- LTA (lymphotoxin alpha)
- MAGEA3 (MAGE family member A3)
- MBL2 (mannose binding lectin 2)
- MRC1 (mannose receptor C-type 1)
- MT-CO1 (mitochondrially encoded cytochrome c oxidase I)
- MT-CO2 (mitochondrially encoded cytochrome c oxidase II)
- MTCO2P12 (MT-CO2 pseudogene 12)
- MTHFR (methylenetetrahydrofolate reductase)
- MTTP (microsomal triglyceride transfer protein)
- NOS2 (nitric oxide synthase 2)
- NOS3 (nitric oxide synthase 3)
- NOTCH1 (notch receptor 1)
- NRG1 (neuregulin 1)
- PGR (progesterone receptor)
- PIF1 (PIF1 5'-to-3' DNA helicase)
- PLP1 (proteolipid protein 1)
- POMC (proopiomelanocortin)
- PRH2 (proline rich protein HaeIII subfamily 2)
- PROCR (protein C receptor)
- PTGS1 (prostaglandin-endoperoxide synthase 1)
- PTGS2 (prostaglandin-endoperoxide synthase 2)
- RENBP (renin binding protein)
- RFX2 (regulatory factor X2)
- RNF125 (ring finger protein 125)
- SCN4A (sodium voltage-gated channel alpha subunit 4)
- SCN8A (sodium voltage-gated channel alpha subunit 8)
- SERPINB2 (serpin family B member 2)
- SERPINE1 (serpin family E member 1)
- SLC6A2 (solute carrier family 6 member 2)
- SPAG9 (sperm associated antigen 9)
- THBD (thrombomodulin)
- TKTL1 (transketolase like 1)
- TNF (tumor necrosis factor)
- TNFRSF11B (TNF receptor superfamily member 11b)
- TTR (transthyretin)
- TUBA1A (tubulin alpha 1a)
- TUBB2B (tubulin beta 2B class IIb)
- UGT1A1 (UDP glucuronosyltransferase family 1 member A1)
- VLDLR (very low density lipoprotein receptor)
- WDR81 (WD repeat domain 81)
- WIPI2 (WD repeat domain, phosphoinositide interacting 2)
- ZC4H2 (zinc finger C4H2-type containing)
